Disease: congenital stationary night blindness 2A
Species: Caenorhabditis elegans
Database: Alliance of Genome Resources disease annotations
Description: A congenital stationary night blindness that has material basis in mutation in the CACNA1F gene on chromosome Xp11.23.
Identifier: DOID:0110871
Synonyms: congenital stationary night blindness 2A, X-linked; congenital stationary night blindness, type 2; congenital stationary night blindness type 2A; CSNB2; CSNB2A; CSNB, incomplete, X-linked
Parent terms: is a congenital stationary night blindness; is a X-linked recessive disease
Evidence codes: IEA electronic annotation

Associated genes (1):
- egl-19 (Voltage-dependent L-type calcium channel subunit alpha): implicated via orthology, IEA based on CACNA1F (Hsa), Cacna1f (Mmu)
